Organism: Canis lupus familiaris
Source: Gene Ontology annotations
Aspect: molecular function
Evidence codes: IEA electronic annotation

Genes annotated directly (1):
- DNMT1 (DNA methyltransferase 1): enables, IEA

GO term: histone H3K18ub reader activity
A histone reader that recognizes a histone H3 ubiquitinated at lysine 18.
Identifier: GO:0140254
Parent terms: is a histone H3 reader activity
